polyomavirus-associated nephropathy
Xenopus tropicalis, Alliance of Genome Resources disease annotations

A viral infectious disease has material basis in BK polyomavirus (Betapolyomavirus hominis).

Identifier: DOID:0040086
Synonyms: PVAN
Parent terms: is a kidney disease; is a viral infectious disease
Evidence codes: IEA electronic annotation

Associated genes (2):
- xilr1 (Ig-like receptor 1): implicated via orthology, IEA based on KIR3DS1 (Hsa)
- xilr2 (Ig-like receptor 2): implicated via orthology, IEA based on KIR3DS1 (Hsa)
